Relations of Homo sapiens THBS2 in MSigDB transcription factor motif sets, through Pathway Commons

THBS2 has its expression controlled by ETS2; MECOM; MEF2A; POU1F1; POU3F1; SMAD3; STAT5A; STAT6; TBP.